# palatine bone

Organism: Mus musculus
Source: Alliance of Genome Resources curated wild-type expression
Aspect: anatomical structure

Genes expressed here (1):
- Dkk1 (dickkopf WNT signaling pathway inhibitor 1): (TS27, RNA in situ) PMID:16195809

Identifier: EMAPA:36619
Parent terms: is a viscerocranium bone
